Phenotype: decreased circulating cholesterol level
Species: Rattus norvegicus
Database: Rat Genome Database, Mammalian Phenotype annotations
Description: less than the normal amount in the blood of the principal sterol of vertebrates and the precursor of many steroids, including bile acids and steroid hormones; it is a component of the plasma membrane lipid bilayer and of plasma lipoproteins and can be found in all animal tissues
Identifier: MP:0005179
Synonyms: decreased total circulating cholesterol level; hypocholesterolaemia; hypocholesterolemia; low total circulating cholesterol level; reduced circulating cholesterol level
Parent terms: is a abnormal circulating cholesterol level; is a decreased cholesterol level
Child terms with annotated genes: decreased circulating LDL cholesterol level (1); decreased circulating HDL cholesterol level (3)

Genes whose perturbation gives this phenotype (5):
- Cfb (complement factor B): PMID:28739975
- Fmr1 (fragile X messenger ribonucleoprotein 1): PMID:35328827
- Gla (galactosidase, alpha): PMID:29979634
- Htr7 (5-hydroxytryptamine receptor 7): PMID:31125290
- Zbtb16 (zinc finger and BTB domain containing 16): PMID:28396530

Further genes annotated to more specific terms (3):
- Gja8 (gap junction protein, alpha 8)
- Atp7b (ATPase copper transporting beta)
- Apoe (apolipoprotein E)
